Organism: Homo sapiens
Source: miEAA, GO Annotations indirect mature

microRNAs (208):
hsa-miR-520g-3p, hsa-let-7b-5p, hsa-miR-335-5p, hsa-miR-519d-3p, hsa-miR-4319, hsa-miR-5589-5p, hsa-miR-4668-3p, hsa-miR-6849-3p, hsa-miR-17-5p, hsa-miR-4270, hsa-miR-4685-5p, hsa-miR-1207-5p, hsa-miR-4449, hsa-miR-1914-3p, hsa-miR-520e-3p, hsa-miR-4287, hsa-miR-143-3p, hsa-miR-4481, hsa-miR-302a-3p, hsa-miR-605-5p, hsa-miR-558, hsa-miR-642a-5p, hsa-miR-1247-3p, hsa-miR-4438, hsa-miR-4731-5p,
hsa-miR-4732-5p, hsa-miR-1915-3p, hsa-miR-4728-5p, hsa-miR-4471, hsa-miR-619-5p, hsa-miR-4685-3p, hsa-miR-520h, hsa-miR-379-3p, hsa-miR-1321, hsa-miR-6775-5p, hsa-miR-5089-5p, hsa-miR-7153-5p, hsa-miR-5787, hsa-miR-518a-5p, hsa-miR-527, hsa-miR-342-3p, hsa-miR-4441, hsa-miR-6893-5p, hsa-miR-4745-5p, hsa-miR-340-3p, hsa-miR-6837-5p, hsa-miR-7845-5p, hsa-miR-211-3p, hsa-miR-496, hsa-miR-186-5p,
hsa-miR-6845-3p, hsa-miR-4739, hsa-miR-6738-5p, hsa-miR-520b-3p, hsa-miR-125a-5p, hsa-miR-548aw, hsa-miR-4742-5p, hsa-miR-6842-3p, hsa-miR-181a-5p, hsa-miR-589-5p, hsa-miR-1292-5p, hsa-miR-5090, hsa-miR-4756-5p, hsa-miR-3612, hsa-miR-98-5p, hsa-miR-128-3p, hsa-miR-4741, hsa-miR-3120-5p, hsa-miR-7704, hsa-miR-6754-5p, hsa-miR-874-3p, hsa-miR-6506-5p, hsa-miR-3606-5p, hsa-miR-4486, hsa-miR-146b-3p,
hsa-miR-149-3p, hsa-miR-3173-5p, hsa-miR-199a-5p, hsa-miR-6784-5p, hsa-miR-6808-5p, hsa-miR-4433a-5p, hsa-miR-6827-3p, hsa-miR-7151-3p, hsa-miR-383-3p, hsa-miR-548c-3p, hsa-miR-6510-5p, hsa-miR-4763-3p, hsa-miR-6785-5p, hsa-miR-6771-3p, hsa-miR-93-5p, hsa-miR-4433b-5p, hsa-miR-627-3p, hsa-miR-6515-5p, hsa-miR-32-5p, hsa-miR-3652, hsa-miR-921, hsa-miR-520d-3p, hsa-miR-144-3p, hsa-miR-1228-3p, hsa-miR-6780b-5p,
hsa-miR-626, hsa-miR-3174, hsa-miR-1234-3p, hsa-miR-4293, hsa-miR-3675-3p, hsa-miR-6867-3p, hsa-miR-520c-3p, hsa-miR-302b-3p, hsa-miR-34b-3p, hsa-miR-302d-3p, hsa-miR-2110, hsa-miR-106b-5p, hsa-miR-5694, hsa-miR-346, hsa-miR-3668, hsa-miR-4786-5p, hsa-miR-4430, hsa-miR-4709-5p, hsa-miR-106a-5p, hsa-miR-1909-5p, hsa-miR-20a-5p, hsa-miR-367-3p, hsa-miR-186-3p, hsa-miR-940, hsa-miR-4684-5p,
hsa-miR-204-5p, hsa-miR-5196-5p, hsa-miR-4505, hsa-miR-190a-3p, hsa-miR-26a-5p, hsa-miR-4271, hsa-miR-3188, hsa-miR-150-5p, hsa-miR-363-3p, hsa-miR-4288, hsa-miR-4324, hsa-miR-6504-3p, hsa-miR-3178, hsa-miR-125b-5p, hsa-miR-4446-3p, hsa-miR-302e, hsa-miR-4721, hsa-miR-7847-3p, hsa-miR-650, hsa-miR-324-3p, hsa-miR-512-3p, hsa-miR-1224-3p, hsa-miR-4725-3p, hsa-miR-6876-3p, hsa-miR-132-3p,
hsa-miR-20b-5p, hsa-miR-4469, hsa-miR-4747-5p, hsa-miR-1249-5p, hsa-miR-26b-5p, hsa-miR-323a-3p, hsa-miR-153-5p, hsa-miR-124-3p, hsa-miR-4675, hsa-miR-4508, hsa-miR-3124-3p, hsa-miR-16-5p, hsa-miR-24-3p, hsa-miR-520a-3p, hsa-miR-526b-3p, hsa-miR-372-3p, hsa-miR-1913, hsa-miR-7107-5p, hsa-miR-193b-3p, hsa-miR-6883-5p, hsa-miR-137-3p, hsa-miR-3651, hsa-let-7a-5p, hsa-miR-18a-3p, hsa-miR-7976,
hsa-miR-25-3p, hsa-miR-6892-3p, hsa-miR-92b-3p, hsa-miR-484, hsa-miR-647, hsa-let-7c-5p, hsa-miR-6764-5p, hsa-miR-101-3p, hsa-miR-146a-5p, hsa-miR-4284, hsa-miR-7113-3p, hsa-miR-6799-3p, hsa-miR-1250-3p, hsa-miR-92a-3p, hsa-miR-8059, hsa-miR-599, hsa-miR-155-5p, hsa-miR-450a-1-3p, hsa-miR-93-3p, hsa-miR-6797-5p, hsa-miR-7977, hsa-miR-1827, hsa-miR-744-5p, hsa-miR-5194, hsa-miR-6753-5p,
hsa-miR-373-3p, hsa-miR-632, hsa-miR-6778-3p, hsa-miR-6834-3p, hsa-miR-199a-3p, hsa-miR-3161, hsa-miR-302c-3p, hsa-miR-2276-5p

microRNA set: cyclooxygenase pathway (GO:0019371)
